Organism: Homo sapiens
Source: miEAA, NPInter precursor

microRNAs (2):
hsa-mir-99a hsa-mir-99b

microRNA set: NONHSAG020352
